Organism: Drosophila melanogaster
Source: Alliance of Genome Resources disease annotations
Evidence codes: IEA electronic annotation

Associated genes (20):
- Nos (Nitric oxide synthase): implicated via orthology, IEA based on NOS1 (Hsa), NOS2 (Hsa) | marker via orthology, IEA based on NOS2 (Hsa)
- CG10211 (uncharacterized protein): marker via orthology, IEA based on EPX (Hsa)
- ltl (larval translucida): implicated via orthology, IEA based on LRRC3C (Hsa)
- Cht8 (Chitinase 8): implicated via orthology, IEA based on CHIT1 (Hsa) | marker via orthology, IEA based on CHIT1 (Hsa)
- Cht11 (Chitinase 11): implicated via orthology, IEA based on CHIT1 (Hsa) | marker via orthology, IEA based on CHIT1 (Hsa)
- nan (nanchung): implicated via orthology, IEA based on Trpv1 (Rno)
- GstS1 (Glutathione S transferase S1): implicated via orthology, IEA based on HPGDS (Hsa)
- Cht10 (Chitinase 10): implicated via orthology, IEA based on CHIT1 (Hsa) | marker via orthology, IEA based on CHIT1 (Hsa)
- CCAP-R (Crustacean cardioactive peptide receptor): implicated via orthology, IEA based on NPSR1 (Hsa)
- Cht7 (Chitinase 7): implicated via orthology, IEA based on CHIT1 (Hsa) | marker via orthology, IEA based on CHIT1 (Hsa)
- CG9799 (uncharacterized protein): implicated via orthology, IEA based on WDR36 (Hsa)
- Pxd (Peroxidase): marker via orthology, IEA based on EPX (Hsa)
- PGAP3 (Post-GPI attachment to proteins 3): implicated via orthology, IEA based on PGAP3 (Hsa)
- Ac13E (Adenylyl cyclase 13E): implicated via orthology, IEA based on ADCY9 (Hsa) | marker via orthology, IEA based on Adcy9 (Rno)
- Fili (Fish-lips): implicated via orthology, IEA based on LRRC3C (Hsa)
- dnc (dunce): marker via orthology, IEA based on Pde4d (Rno)
- TrpA1 (Transient receptor potential cation channel A1): implicated via orthology, IEA based on Trpa1 (Rno)
- ORMDL (Orosomucoid 1-like): implicated via orthology, IEA based on ORMDL3 (Hsa)
- CG18659 (uncharacterized protein): implicated via orthology, IEA based on DENND1B (Hsa)
- CG7497 (uncharacterized protein): implicated via orthology, IEA based on PTGDR (Hsa)

Disease: allergic asthma
An extrinsic asthma that is characterized by symptoms that are triggered by an allergic reaction caused by inhaled allergens such as dust mite allergen, pet dander, pollen and mold. The disease has symptom coughing, has symptom wheezing, has symptom shortness of breath or has symptom rapid breathing, and has symptom chest tightness.
Identifier: DOID:9415
Synonyms: extrinsic asthma with acute exacerbation; extrinsic asthma with status asthmaticus
Parent terms: is a respiratory allergy; is a extrinsic asthma
